RNA 5'-cap (guanine-N7)-methylation
Caenorhabditis elegans, Gene Ontology annotations

The process whereby a guanine in 5-cap is methylated at the N7 position of guanine.

Identifier: GO:0106005
Parent terms: is a RNA (guanine-N7)-methylation; part of 7-methylguanosine RNA capping
Aspect: biological process
Evidence codes: IEA electronic annotation

Genes annotated directly (2):
- B0205.8 (TFG domain-containing protein): involved in, IEA
- tag-72 (mRNA cap guanine-N(7) methyltransferase): involved in, IEA
